Organism: Homo sapiens
Source: MSigDB 2026.2.Hs, GO molecular function

Members (42):
PPIAL4G, FKBP10, PPIAL4F, PPIA, FKBP2, GSTZ1, PPIAL4C, AIPL1, PPID, FKBP5, FKBP7, PPIL1, PPIF, PIN4, PPIL4, FKBP4, FKBP11, RPE65, FKBP8, PIN1, FKBP1B, PPIAL4D, FKBP14, PPIAL4E, AIP,
FKBP1A, PPIB, FKBP3, DEGS1, PPIAL4A, PPIAL4H, FKBP15, PPIH, PPIE, NKTR, PTPA, PPWD1, FKBP1C, PPIL3, PPIC, PPIG, FKBP9

Set: GOMF_CIS_TRANS_ISOMERASE_ACTIVITY
cis-trans isomerase activity
Exact source: GO:0016859
